Paneth cell, Gut
Mus musculus, CellMarker 2.0

Cell Ontology: CL:0000510
Papers: ISX-29 manipulates endocrine progenitor fate revealing conserved intestinal lineages in mouse and human organoids. Molecular metabolism 2020 (PMID 32180555)
Tissue: Gut
Condition: normal

Marker genes (2):
- Defa24 (defensin, alpha, 24): experiment (PMID 32180555)
- Lyz1 (lysozyme 1): experiment (PMID 32180555)
